Gene group: Viral tegument-like deubiquitinases (VTD)
Species: Drosophila melanogaster
Database: FlyBase gene groups
Identifier: FBgg0001821
Parent terms: subgroup of Cysteine-type deubiquitinases (CYS-DUB)

Members (2):
- CG42529 (uncharacterized protein)
- Vtld (Viral tegument-like deubiquitinase)
